Organism: Homo sapiens
Source: miEAA, miRBase Cluster precursor

microRNAs (2):
hsa-mir-4477a hsa-mir-4477b

microRNA set: chr9 63819574 63819654
